microRNA set: negative regulation of platelet-derived growth factor receptor signaling pathway (GO:0010642)
Species: Rattus norvegicus
Database: miEAA, GO Annotations indirect mature

microRNAs (1):
rno-miR-423-3p
